# layer 6b of RSC

Organism: Mus musculus (genes given as human orthologs)
Source: Harmonizome dataset Allen Brain Atlas Adult Mouse Brain Tissue Gene Expression Profiles
Set type: tissue
Association: gene-tissue associations by differential expression of gene across tissues
Measurement: gene expression by in situ hybridization

High expression (699):
MFSD2B, GZF1, CNOT7, GXYLT2, PDLIM1, CAP1, HP1BP3, COL5A1, ATP2A2, UBE2W, RELL1, PRRT3, IFT54, E2F8, ABRA, ATP7A, HOXC10, CUZD1, GNG12, LOXL4, COX4I2, FLT3LG, NSMCE4A, G3BP2, WNK4,
VPS37B, TRMT9B, KIAA1217, POU5F2, ARHGAP25, SPIB, CA1, CERCAM, NEMP2, TLE4, NDUFAF8, TNNI3K, NCALD, CLDN9, POP4, ANKRD29, ACTR1A, VKORC1L1, C8orf34, DTD2, EI24, MAPK10, TMEM179B, ASH1L, CCN1,
B3GALT2, CDH18, ADAMTS9, CCL4, TRIM59, TOP2B, IGSF21, UBXN2B, KAT14, TRHDE, FBXL16, CCDC27, NUDT4, PLXNA2, XRCC3, UBE2I, CHMP2B, CD34, GLB1L2, KHDRBS3, ZDHHC9, PACS1, PPID, PDE7A, BPIFA2,
HACL2, PYGL, BPIFB2, CCN2, NOAZFP, ARHGAP28, ATP8B2, E2F1, CPLX3, MAPK1, PAFAH1B1, MMP16, MAP3K5, CDH20, ZNF606, GPI, CASZ1, HCAR1, PCDHA12, MMACHC, PLA2G3, NFYA, LSM11, ABTB1, THBS4,
LIPM, ACOT12, CHL1, RAI14, RPRM, NET1, SLC60A1, STK38, EIF4A2, OR2T1, ZNF326, PRKCE, TMEM236, MSRB1, CD6, YPEL3, TDRD1, ZFP28, DLL4, PDCD1LG2, KNL1, PDE1A, SLC35F1, CNTN3, PGGHG,
DDX54, TLE3, CC2D1B, ICA1, MDGA2, SCAF11, GRAMD1B, DENND1C, OR6A2, CDC25C, MYL1, PTK7, LYG1, SUMO2, MOCOS, USP25, SDK2, PCNA, ANKRD12, RNASEH2C, NPAT, VOPP1, DMRT2, NCKAP1L, WDR62,
DLX3, SPINT1, RAB26, MIA2, TNMD, RBBP4, PRRT4, LRRC8B, PLEKHG5, GOSR1, RNF212, EFCAB6, RYR2, TLE1, SLC2A2, IER5, MELK, SLC25A46, SLC8A1, MED1, ADORA1, PRKRIP1, PRSS12, SEPTIN7, FIZ1,
MAGEH1, RBBP9, ZC3H14, CCDC154, POLR2C, RPGRIP1, ALDH1B1, PHC1, WDR54, MMP17, GDF7, GZMA, DBR1, SIRPB1, CLSTN2, HELB, MRPL57, TUT7, STC2, CIBAR1, FOXM1, GALE, SSPN, SLCO4C1, PSMD7,
PTK2, STARD6, H2BC4, CNBP, MBNL2, RBL1, FMR1, SMAP1, SLC35F4, LOC102723903, ALDH3A1, ING5, PHETA2, LLPH, SDHB, MFAP1, CFAP299, PRKAG2, APH1A, MED9, HS3ST2, DOK5, ENPP6, CREBBP, NUDT16L1,
DEFB116, BMP3, BTBD8, CTSW, PSD3, B3GALT1, FLOT1, DNAH14, VDAC1, MPHOSPH6, ETV5, YEATS4, EFHD2, CLPB, SYNJ1, SYT1, FHL5, RAB28, ADD1, RASL12, TMEM151A, ANKRD17, ZNF846, NR3C1, NNMT,
ASAP1, CARF, KRT80, RARG, CATSPERB, DHH, EYA4, FDX1, ID2, DNAJB8, POU4F2, PITX3, ACIN1, TARDBP, KIFC2, ESCO2, RXFP1, ABCC1, PNRC2, SYNJ2, OR11L1, PRRG1, PPP1R35, RETREG3, TLX1,
PTGES3L, FBLN2, DLGAP1, SETD4, ASXL1, NAPB, C7, FHIP1B, ADAM10, RAD21, MTERF2, ZKSCAN2, ARL1, FEZF2, ZNF628, PEX12, FGF4, ME3, IFRD2, FBXL20, IQGAP3, CLIC5, CCKBR, CEP68, TP53INP1,
FBXO4, SFRP5, SRA1, TMOD4, ACTG2, NPTX1, OSBPL11, PTH1R, LRRTM3, ASIC2, RBM44, PRKCZ, IGFBP4, YKT6, RTP2, KBTBD2, FCGR1A, MDP1, NR2F1, DSC3, GKN2, LDB2, EFR3A, TATDN2, RCCD1,
BHLHA9, PDE4A, RBM14, RNF43, LCP2, KNSTRN, CCND2, PCDHA11, CRX, PIP5K1C, SLF1, RAB5B, EIF4G3, AHRR, CHCHD5, RGS13, FGD5, ZNF250, OSBPL10, GNPNAT1, MTCL3, FRMD8, ZNF507, RAB1A, TUBE1,
VPS29, CTPS2, PLXNC1, SH3GL3, SIRPA, TCEAL9, ASCC3, SETD1A, DBNDD2, SYTL2, CPE, SLC35B3, IRF5, CXorf65, LRFN2, XKR7, ELL2, SPMIP10, FIGLA, RAB20, TERB2, CCDC39, BLNK, COL6A1, FGF13,
CORT, TPGS2, TTC9B, CISD3, RIC1, CDH11, NR3C2, OGFRL1, ZC3H12D, DKK1, MAN1C1, TRIB1, POC1A, LHX4, TMEM200A, WNT11, R3HDM2, SAMD8, OR4D5, COMMD2, MIDN, QTMAN, HPS4, MICALL1, GALNT9,
CCNYL1, NDST1, FEM1A, IL17RA, TBR1, SLC25A23, GPR82, COMMD3, SLC12A9, ARHGEF16, BAX, WDR17, ITGA5, LMBRD2, ZRANB3, P2RX7, TM7SF2, SASH1, LRRIQ1, INS, AGBL1, NXPH3, LRRC25, SH3BP5L, MACC1,
SLC35G6, RPGR, IL9R, IFT43, MEF2D, TERF2, DIRAS2, DPY30, BTBD10, ARL4D, BUB1B, IPMK, LPAR5, CYTH2, TMEM263, COA5, OVCH2, TOP1, HDAC4, ZPLD1, UNCX, TMEM33, SLAMF6, PPP1R3B, DPY19L1,
AGPAT2, GNB1L, FCER2, PCDHB4, NRP1, PCDHA7, NEU3, SPIRE1, SUMO1, PEX10, LPCAT3, IL11RA, BDH2, SSR2, RP2, TEX56P, SEMA4D, GRK3, KCNV1, TNFAIP2, NDRG3, CHSY3, ASXL3, DSG2, EFNB1,
MRPS17, MCTP1, SEPTIN5, SHISA4, AMMECR1L, GPR161, CLDN7, NBEA, IGSF8, DKK3, GPRC6A, P2RY6, NOP53, SACK1A, DLG1, DOC2A, CDK2, CD68, PPP2R1B, CCND1, FPGT, CETN1, OR9A2, ZNF655, SLA,
FBRSL1, GPR176, RNF207, MAP7D1, SERINC2, PER1, NCKAP5, SHC4, SLC1A2, DPPA2, PCSK5, FGF20, WNT7A, GDNF, NFIX, RNMT, ADGRA1, CRYZL1, PLXNA3, ZNF488, DTWD1, LIMCH1, PCDHGA1, ERBIN, FBXO22,
ARSJ, KIF23, ITGBL1, C11orf58, RBSN, SLC11A1, DOCK2, XAB2, GPR162, CYP4F22, KLHL42, ACTR6, KCNK9, AP2S1, MGAM, HSD17B6, FAM110C, CLIP1, TANC2, KREMEN2, PPP2R1A, H2BC18, ITPRID1, SHB, TMBIM4,
TBC1D24, GPR19, GRK2, SNAI1, POLI, KDM6B, ESM1, MYL12B, GRIPAP1, POU2F2, WDHD1, POLR3GL, NDUFAF4, PRKCB, TUSC1, AMPH, LRP4, PRRG3, IGSF9B, GCM2, SCAI, RNF24, TRIM40, SEH1L, FZD7,
EED, UBA2, SEPHS2, KCNMB3, ANKRD33B, SLC9B2, ZSWIM1, SATB1, ZNF616, GNG2, RAG1, ACSM2A, UBE2G2, ADGRE5, ROGDI, SLC26A1, RBM18, PRDM1, NRN1L, ADGRV1, RPL19, HSD17B4, PKNOX2, IL17B, MAD1L1,
CCL20, UEVLD, DAPL1, DIO2, USPL1, ACSM5, BIRC3, SOAT2, VPS26A, MAB21L3, SASH3, AMPD1, SYCE2, DYNC1H1, GGA2, GPS2, NR4A3, C9orf78, COMMD7, ERF, ZBTB45, ZNF593, MPZL1, SUPT4H1, POLA2,
ZNF710, MYSM1, PTPRE, SLC15A1, TNFSF12, SPRED2, FAM162B, GRP, RGS11, NIBAN2, IL20RB, PABPN1L, ARHGAP26, SSTR4, TET3, HIC1, LOXL2, ATP1A1, NRAS, RHOH, TMEM38A, SNRNP40, NCOA3, RAPH1, C16orf78,
MAGEB5, REG3A, TESMIN, THRA, TBL1XR1, CPT1C, RPH3A, SLC16A6, IGDCC3, CWH43, WDR1, TRAK1, ANKRA2, UFL1, USP2, GINS4, KLF13, WDSUB1, MSRB2, EXOC7, FIBCD1, MTPN, KCNQ2, NCBP1, PIGP,
FZD9, EIPR1, NETO1, SLC37A1, SSBP3, TCTN3, SUPT6H, ANAPC7, BCL11A, PCDH10, SLC35F3, HOXD13, NCAPH2, ITGB3, POLR1H, WDR4, SLC8B1, ANKRD10, SMARCA4, ATF1, OLFM1, JADE2, TWF2, TERB1

Low expression (643):
ZNF627, TEX35, GSTM2, LAT2, EIF4ENIF1, HBEGF, TRARG1, APOC2, TRIP11, SNRNP48, UBLCP1, TP53I13, TCN2, TAFA5, LIPH, ITPKB, CHEK2, BMPR1B, CEP120, GNG7, TGFBR2, MAP3K19, TAPBP, COL9A2, ACACB,
CHST7, MROH6, SH2D1A, PEAR1, MMP7, NUBP2, NUCB1, ESRP1, MRGPRX3, CHSY1, TFPI, INO80D, TIMM23, USP18, LGR5, BCL6B, DMRT3, AVPR2, ATP11C, STEAP3, SLC2A3, TCEA3, FAM20C, TOMM40, SULT1C3,
NID2, RTL3, PDK4, RANBP17, GKAP1, PAX2, VGLL1, DNM2, GARIN2, SIX1, SHLD1, MOSPD1, HCN3, PNP, SH2B2, TBX21, TTC21A, PIGL, ZC2HC1C, AGTRAP, CDR2, FBXW2, SOX15, TSHZ1, OAS1,
HAPSTR1, PTPN13, C8orf58, LMCD1, FFAR4, PLPP4, DDX60, EZH1, LRRC27, EDN2, DPM3, ZDHHC19, EMG1, TEX55, CCDC177, COL6A6, DOCK11, CLRN3, FAAP20, TEX261, CKLF, RTN4IP1, TBC1D10C, ALOX5, CGAS,
RIOX1, STYXL1, FIGNL1, LOC101929469, VWA3A, CAPN9, TMEM79, SLC25A25, TAPBPL, HAS1, PAK2, TYW3, OC90, WDR46, TMEM204, MIP, MPZL3, MMP15, MSRB3, DNAJC19, TIMP3, KRT26, CDCA4, SLAMF7, NCF4,
SPATA20, NHSL1, MSH5, C17orf58, CD53, PTPN22, IFNK, LMOD2, ARID4B, PDE8A, PATZ1, PAQR5, KLHL9, TRMT11, RYR1, FAM209B, RPP21, NECAP1, SFRP2, IFNGR2, OR7C1, ERCC4, TTLL1, B4GALNT2, EBF3,
ZBTB25, CHAF1A, AAR2, DTD1, DNAJB4, ATOX1, RIC8B, ADAT1, UBXN1, FAM221B, SLC20A2, PALS1, DERA, HDDC2, CDK5RAP1, MAP7D3, TRPM3, ART4, MAEL, GPR160, NSG1, IQCF1, CASP3, MICOS10, CCDC34,
ANKUB1, LOC100506944, HYAL1, CTXN2, SERPINE2, NAA80, YTHDC1, SYCP3, PRPSAP2, PIGK, PSMA6, CDX4, ACTR5, RAB39A, CACFD1, C16orf54, CLCN1, MIA2, MGP, ZNF462, ETFDH, NUTF2, ENO4, FAM90A1, THEMIS,
VPS50, VSIG10, GLRA1, SRD5A3, EVA1A, ELOF1, TKT, CADM3, SPTSSB, GPR107, LRAT, LOC728637, MAP3K4, CDH17, ANKDD1B, CDC50B, SEMA3D, ZFP69, SPR, FMNL3, REPS1, RASIP1, SLC12A5, SLC22A2, DACH2,
TLL2, RPS6KB2, PCDHB14, PPFIA1, RNASEH2B, HSD17B13, NANOS3, GP1BA, ISCU, EIF2B3, TMEM231, DNAH7, SLC1A6, MKNK1, ALS2, DNAJC1, CFAP221, CHORDC1, TMED10, LOC646862, CIMAP1D, ZNF2, GABPB1, HOXB6, ZNG1A,
SLC38A10, ZNF879, HHAT, GPC5, BIRC5, OLIG3, COL4A5, PLBD1, UVSSA, NODAL, INTS2, CPSF2, SPPL2C, FIG4, BRME1, PUF60, TMEM176A, PHACTR3, SLC5A8, ANKS6, APOL6, CLEC4D, CTNNAL1, GLI2, CREB3L1,
VARS1, MRGPRE, HSPA2, UFSP1, HPCAL1, SYCP2, TMEM106C, TMX2, GRHL2, RPL7L1, TFE3, RAB37, NUP98, ECI1, ANGPTL2, HYAL3, METTL1, FOSL1, SECISBP2, DAO, CTSK, AMER1, MCUR1, CXCL3, NSRP1,
PRKCH, OR4K5, MYLK4, SPATA22, PLXNB2, NOTCH4, HTATIP2, SIM2, BBOX1, FBXO24, PATL2, POLR3E, MFN2, ZFAND2A, RASA4, HMGA1, SLC5A6, BNIP2, TMEM207, GPR157, SPAG7, MICU2, OR1D2, SGCE, FGB,
TMEM106A, TMEM181, CDK20, TPH1, BCO1, NOC3L, TOR1AIP1, BET1, CD177, OSTM1, HMGXB4, CSTA, C20orf96, CLDN6, RAD17, FBXL13, MGMT, TAS2R16, PAX4, LBX1, GJA8, CYP20A1, RALB, IZUMO1R, TBX2,
METRN, GANC, DECR1, GPN3, PITX1, DPP6, SLC7A6OS, MCM8, ABCG2, PPP4C, VEPH1, TAFAZZIN, MRPL19, POU4F3, EGFL8, CYP2C18, CYP4F12, PEBP4, RAG2, ITGA2, IBTK, OGFOD3, CNR2, MPND, TMEM145,
PDE3A, ESS2, MAPK1IP1L, NEK5, FANCM, LRRC43, RPL17, TRIM26, HPN, TAS2R60, ISG20, TRIM31, ATP6V0E2, TREML1, TMEM168, NDNF, MEGF11, RFC4, TTC9C, ISCA2, C10orf62, IMPDH1, COX10, UTS2R, DCTD,
TMEM143, TEAD4, MCM9, SNX9, RNF113A, PNPLA5, TRIM56, UBE2V2, EPB41L3, HIPK1, DUSP11, ISOC1, TESPA1, SLAIN2, SPO11, WDR55, SYNC, KIZ, SPMIP3, GREB1L, SPP1, RAB32, METTL14, CRTAP, CHERP,
CYP2C9, AP5B1, GORASP2, TMEM38B, IFIT1, DACT1, MMP11, COA8, CDV3, USO1, LIPI, ADAMDEC1, DYNLT1, ACRV1, DCK, CDKAL1, PHTF1, PPIH, OR2AG1, FASTKD2, MCM2, KASH5, XDH, UPB1, PBDC1,
EAF2, CRISPLD2, CCDC182, MAP4K4, METTL26, NRG2, MAP2K7, CDC42EP5, PSPC1, BLOC1S6, CDADC1, SMIM12, TCF20, GUCY2D, SLC29A4, ASGR2, WDFY3, UQCRQ, AEN, PLD5, PDCD2L, MS4A7, ZSCAN22, TEKTL1, ALKBH6,
PTTG1, MORC4, TPCN2, NSUN4, NCR1, ZNF618, ODF2L, C1orf50, GPR153, GSTCD, MAPKBP1, SHROOM4, FAN1, SLC25A37, USP29, MESD, ZFHX3, DTWD2, ARRB2, EML6, GLT6D1, CUBN, DRAXIN, GPR143, POU2AF3,
HCN4, CCM2, FNDC11, TMF1, G6PD, POLR3K, NAT10, DSP, ARHGEF40, GPX2, SLC25A31, PTPN9, KCNRG, GPX1, GRIA4, GNPDA2, DNAAF11, APOOL, LRTM2, CRYZ, FGL1, COL15A1, KRT71, MYO3B, SDCBP2,
BPHL, GLO1, PAPPA2, CARD9, EXD1, ANGPTL4, PLEKHM3, JAK3, SAXO4, MRPS2, COL27A1, SYNE1, LRFN5, SLC39A12, PATE2, CTLA4, CAPN15, PAPPA, FARSA, COPA, SCN10A, NAALADL2, CCDC66, FIGN, SERPIND1,
GGH, SPIRE2, C20orf141, ZNF526, RPA2, PAM16, CAMK2D, UTS2B, CISD2, KNOP1, PIK3AP1, MRPS23, ANGEL1, UGT1A6, HSPE1, CYP1B1, FIS1, ANO10, KIF17, GPLD1, PLEKHD1, TMEM147, NAP1L4, CTNS, NFATC2,
SMAP2, ADAD2, UBR7, RGMB, TMEM53, RBM17, SUCNR1, TSN, SLC4A1, SLC51A, PRDM14, EMC6, HEPHL1, IL17RC, RUBCNL, CENPU, MICALL2, PTAFR, ARL10, SYF2, TIGD3, EPAS1, LRRC8C, SSR4, UBE2O,
SPON2, TBC1D12, KIF3A, PIKFYVE, BCAR1, DDX52, DNAJC24, AGRN, ZFAND2B, ZHX3, CFAP54, MAPK3, FBXL4, ATXN10, INMT, MEPCE, AURKB, SDF4, RASA1, CRYBG1, PCDHGC3, TSSK1B, DALRD3, MRTO4, DHRS13,
STRIP2, SRXN1, FBLN7, SCAND1, TMEM67, TNFRSF10A, ANKRD2, MZT2A, ZC3HC1, PHC3, IDNK, DNMT3B, GPR156, ZFHX4, CACNB2, AWAT1, NIPSNAP1, FAM185A
